Organism: Homo sapiens
Source: Enrichr library DepMap CRISPR GeneDependency CellLines 2023
Set type: genes whose CRISPR knockout reduces the fitness of a cancer cell line
Resource: https://depmap.org/

Genes (527):
HIP1, MLX, ICMT, TECR, ELOA, METTL1, RABIF, VSTM2B, MRPL48, STAG2, DROSHA, SEZ6L, NOA1, TKT, POLR1G, CAD, OR10H2, DUSP12, RNASEH1, SLC7A5, GAGE12H, CCND2, ZEB2, SPNS1, ID2,
MINDY2, ZFC3H1, GET4, NDUFAF6, PRDM10, ZFPM1, RARA, ARMC10, DNLZ, KATNB1, ALAS1, CTRB2, CS, TMX1, MEN1, UQCR10, MARCHF6, SH3GL1, KDM5C, GLRX3, KDM8, AHR, SMPD1, MRPL24, NASP,
CEBPA, PMVK, JAK3, MRPL12, CNIH4, LAGE3, PHF12, RMI2, KMT5B, MRPL17, NDUFB8, SOCS3, AKR1B15, CDCA3, IGLL1, LRRC57, DUSP22, MRPL18, EPC2, TAC4, CACNA1G, EEIG2, RC3H1, GNG10, MT1X,
NDUFA1, GGNBP2, NDUFAF3, RPS6KA4, TMX2, ARHGAP9, CBFB, COA7, NFKBIA, RAC3, TAFAZZIN, DPPA5, ATP5PO, MED25, MDM4, RAB5A, GADD45GIP1, TAF13, RRP36, TMEM201, PPCDC, PTPRF, METTL23, MRPL16, TSC22D2,
H2AC7, SLC30A9, HOXC4, USP4, UBAP2L, WASHC5, NFKBIZ, UBE2Z, CCDC9, FADD, DOLK, ZNF143, VASP, LAMTOR5, MIPEP, GCLM, LIMK1, VWCE, RUNX2, PRRC2C, UQCC2, ARMC6, SCO1, WDR48, TSLIG3B,
STX12, ZNF428, EED, RHOF, ATP5ME, CITED4, ANAPC13, PRKCSH, EMC4, BLTP2, NDUFAF7, NAGLU, HNRNPUL2, PLA2G1B, POM121, MAL, DMRTC2, DARS2, CACNA1F, TGFBRAP1, IRF2BP1, VMA21, BRIP1, HLX, RNF168,
CKS2, TEN1, RHOA, ATP1B3, DLST, TIPRL, ERAL1, CELA2A, MRPS31, ATRX, NDUFA8, MRPL9, SIT1, HSD17B10, CYC1, WASHC3, ANKRD65, MARCHF4, COA6, ARF1, COX8A, RPP25L, NAA30, UBE2K, NUP42,
ZNF397, KAT2A, TPK1, GATC, EMC6, PDCL, TAF1D, PDE4B, BMF, PSTK, NDUFS3, HNRNPR, BCL9, MEAF6, PPA2, RARS2, ITM2B, H3C10, COX11, PTDSS1, ARHGAP45, RBMXL2, FOXO3, CAPN12, CTAGE9,
AKIRIN1, CCL5, H1-2, CDH24, TIMMDC1, ARPC5, NDUFA13, ENPP7, TDP2, GATA2, XYLT2, NISCH, PSPC1, TSPAN31, DPY30, NSMCE4A, NDUFB4, NPB, IKZF1, PPIAL4G, TMEM130, MUS81, USP18, SIGLEC11, ZBTB37,
ZNF367, TSFM, COA3, SMIM7, FAM50A, COQ2, ETS1, SDF2L1, RPIA, RAB11A, ATP5MG, LLPH, CARD19, TNPO1, STAC2, STAT5B, SCO2, IL2RG, SREBF1, UBR5, PPP2R2A, LIN9, CTF1, SEPSECS, METTL17,
VPS45, PACS1, HOXB7, SCN1B, NAF1, NDUFA7, WDR6, TAF6L, AK2, SPINT1, MAPK15, RGCC, IRAK2, MEMO1, ZBTB24, ASAP3, RNASEH2A, HEMK2, BRD2, IGFBP1, EFHD2, ACTRT3, AIP, LSM12, IWS1,
ALG10B, MED24, HARS2, ZNF217, PGRMC2, TOR2A, OLFML3, ID1, SLC25A5, CDS2, RUNX3, ATP5PF, HSD17B12, NFKBIB, ANGPTL6, IBA57, LIAS, IPPK, QRICH1, COQ3, CPEB4, WARS2, PDIA2, ZMYM3, PDSS1,
ZFP36L2, MRPL15, ABCD1, FCHO1, MTRF1L, SOCS1, KEAP1, UQCC3, CELF2, C17orf58, MIEN1, CARS2, IL9R, ERBB2, GPI, NDUFA6, PTBP1, TRIM61, SETDB1, SUZ12, MRPS18B, TRIM9, DPM3, CASC3, RNF181,
RAP2A, PYURF, C16orf95, CORO1A, TEFM, EIF5AL1, GNMT, AMFR, MGAT2, IRF2BP2, PMM2, RTN4R, PABIR1, DNAAF5, TMEM167A, HNRNPA1, ADSS2, FANCM, SLC3A2, RPUSD3, AURKAIP1, MRPL40, YTHDF2, MRPL50, ZNF329,
NGRN, FBXL6, SAYSD1, KLF16, HECTD3, COX5B, NSMCE1, YPEL3, PYM1, BSCL2, PNKP, ADCY6, FAAP100, PET117, TUBG2, EXT1, VCPKMT, OST4, SPTSSA, CRYGD, PPP5C, CCDC12, ATP23, SLC68A1, MARCHF9,
HUS1, MYG1, DRAP1, NFKB2, MRPS25, PTAR1, PBX2, KRTAP4-3, NAMPT, SLC27A2, OR9G1, WDR44, FDX1, UQCR11, GLRX5, MDM2, ELOVL1, ZMIZ1, APOBEC3D, PPM1D, MAP2K2, GART, SLC20A1, PDSS2, SYNE4,
NDUFA5, IKZF3, USF2, CPOX, ZBTB45, NDUFB6, PSMG1, TADA3, TADA2A, HAPLN4, ABHD15, BLOC1S3, HCLS1, LTB4R, DPH2, RNASEH2C, SOX4, SEPHS2, DUOXA1, MTO1, E2F4, POLR2M, MRM1, NSMF, PTMS,
IDH3A, H2AC21, ISCA1, NMNAT1, MRPS28, MIDN, COMMD8, TMEM41A, POLE3, MRPL44, PTGER4, RGP1, HACD2, HEATR3, REG1A, IRF4, TADA2B, KRTDAP, PPP1R3E, RBSN, RASA4, BRCA2, RELA, OR10H5, KCNC4,
SRRD, BCOR, FAM174C, SNX18, JAK1, H3C3, PDCD6IP, ERCC4, TADA1, MRPS26, TTC19, NDUFS2, COX6B1, RAB6A, CEPT1, LDLRAP1, TAF11, SREBF2, MYO15A, ARL4C, JUNB, RPUSD4, CMC1, SP1, RAB24,
ARL8B, CCNT1, ESYT1, MICOS10, FANCF, BRK1, FBLIM1, MYB, MPHOSPH8, C11orf91, IMPDH2, GNPTAB, CHKA, GALE, SLC25A38, MRPS30, MDH2, MMGT1, SFTA2, TAF3, LYSET, PARS2, C10orf88, SYNCRIP, PCNT,
VPS36, SP110, ASCC3, NDUFC1, SFXN4, TMEM208, LY9, ATP5MK, UMPS, JMJD8, CHD8, CYP27B1, NDUFB11, NDUFB2, SDHB, CCDC22, CAMLG, PPIH, COQ5, UXS1, NXT1, KMT2A, MCAT, CDK6, MRPL46,
GPBP1L1, GGACT

Gene set: MJ
